Gene list: negative regulation of complement activation
Species: Homo sapiens
Database: Harmonizome dataset GO Biological Process Annotations
Description: Any process that stops, prevents, or reduces the frequency, rate or extent of complement activation. (Gene Ontology, GO_0045916)
Link: http://amigo.geneontology.org/amigo/term/GO:0045916
Set type: biological process
Association: gene-biological process associations from curated gene annotations
Measurement: association by literature curation

Genes (8):
- A2M (alpha-2-macroglobulin)
- C4BPA (complement component 4 binding protein alpha)
- C4BPB (complement component 4 binding protein beta)
- CD46 (CD46 molecule)
- CD55 (CD55 molecule (Cromer blood group))
- CD59 (CD59 molecule (CD59 blood group))
- CR1 (complement C3b/C4b receptor 1 (Knops blood group))
- SERPING1 (serpin family G member 1)
